resistance to chemicals: decreased (sodium(1+))
Candida albicans SC5314, Candida Genome Database phenotype annotations

Parent terms: is a resistance to chemicals: decreased

Genes whose perturbation gives this phenotype (2):
- RTG3 (Rtg3p): null, homozygous diploid, classical genetics PMID:24606409
- CMP1 (calcineurin catalytic subunit A): null, homozygous diploid, classical genetics PMID:16790813; null, homozygous diploid, classical genetics PMID:12753189
